Phenotype: abnormal presomitic mesoderm
Species: Xenopus laevis
Database: Xenbase phenotype annotations
Description: Abnormality of presomitic mesoderm.
Identifier: XPO:0100407
Synonyms: abnormality of presomitic mesoderm

Genes whose perturbation gives this phenotype (2):
- cdc42ep3.L (CDC42 effector protein 3 L homeolog): morpholino injection PMID:31133876
- cdc42ep3.S (CDC42 effector protein 3 S homeolog): morpholino injection PMID:31133876
